WDR17 (Homo sapiens): relations recorded in curated interaction databases

WDR17 interacts with ARL2 (BioGRID) [PMID 33961781]; ETS1 (IntAct) [PMID 20195357]; MAPT (IntAct) [PMID 35063084]; MET (IntAct/BioGRID) [PMID 35384245]; METTL14 (BioGRID) [PMID 36597993]; MYC (BioGRID) [PMID 35013218]; NR3C1 (BioGRID) [PMID 31182584]; RSPH1 (IntAct) [PMID 35914814]; WHAMMP3 (BioGRID) [PMID 33961781].